Set: Mitral Valve Insufficiency
Species: Homo sapiens
Database: Enrichr library DisGeNET
Set type: genes associated with a disease
Resource: https://www.disgenet.org

Genes (46):
ADAMTS10 AGA AKT3 B3GALT6 BAZ1B BGN CBL CCND2 CHST3 CLIP2 COL1A2 CRYAB DCHS1 DTNA ELN FBLN5 FBN1 FBN2 FHL1 FLNA G6PC3 GLA GTF2I GTF2IRD1 IDUA
LIMK1 LMCD1 LMNA MAP3K7 MLXIPL MYH11 NDE1 NPPA NPPB PDSS1 PIK3R2 POLG PPP1CB RAF1 RFC2 RPL5 RPS6KA3 SKI SMAD3 TBL2 TGFB3
